microRNA set: IFNGR1
Species: Homo sapiens
Database: miEAA, miRTarBase mature

microRNAs (17):
- hsa-miR-573
- hsa-miR-98-5p
- hsa-miR-3609
- hsa-miR-181b-5p
- hsa-miR-1910-3p
- hsa-miR-3714
- hsa-miR-155-5p
- hsa-miR-1283
- hsa-miR-3616-5p
- hsa-miR-548az-5p
- hsa-miR-3919
- hsa-miR-187-5p
- hsa-miR-4795-5p
- hsa-miR-196a-5p
- hsa-miR-548ah-5p
- hsa-miR-6511a-5p
- hsa-miR-548t-5p
